Organism: Schizosaccharomyces pombe
Source: Gene Ontology annotations
Aspect: biological process
Evidence codes: IBA biological aspect of ancestor; IEA electronic annotation; IGI genetic interaction; IMP mutant phenotype; ISO sequence orthology; ISS sequence or structural similarity

Genes annotated directly (6):
- hsp104 (heat shock protein Hsp104): involved in, IGI with SGD:S000003949 PMID:19759825; IMP PMID:25543137; IBA
- SPOM_SPBC543.02C (TPR domain protein, DNAJC7 family): involved in, ISS
- pss1 (heat shock protein Pss1): involved in, ISO
- mas5 (DNAJ domain-containing protein Mas5): involved in, IGI with pyp1 (has input pyp1) PMID:33225241; IMP (has input pyp1) PMID:33225241; IBA
- erv2 (sulfhydryl oxidase): involved in, ISS
- mcp60 (protein Mcp60): involved in, IEA

Genes annotated directly: involved in, IBA (9):
- bip1 (ER heat shock protein BiP)
- hsp78 (protein Hsp78)
- mdj1 (DNAJ domain-containing protein Mdj1)
- rsp1 (random septum position protein, DNAJ domain protein Rsp1)
- sks2 (ribosome-associated molecular chaperone Sks2)
- ssa1 (heat shock protein Ssa1)
- ssa2 (heat shock protein Ssa2)
- ssc1 (chaperone Ssc1)
- ssz1 (heat shock protein Ssz1)

GO term: protein refolding
The process carried out by a cell that restores the biological activity of an unfolded or misfolded protein, using helper proteins such as chaperones.
Identifier: GO:0042026
Parent terms: is a protein folding
